Gene list: cell cycle
Species: Homo sapiens
Database: Harmonizome dataset KEGG Pathways
Description: The progression of biochemical and morphological phases and events that occur in a cell during successive cell replication or nuclear replication events. Canonically, the cell cycle comprises the replication and segregation of genetic material followed by the division of the cell, but in endocycles or syncytial cells nuclear replication or nuclear division may not be followed by cell division. (Gene Ontology, GO_0007049)
Link: http://www.genome.jp/kegg/pathway/hsa/hsa04110.html
Set type: pathway
Association: protein-pathway associations from curated pathways
Measurement: association by literature curation

Genes (104):
- ABL1 (ABL proto-oncogene 1, non-receptor tyrosine kinase)
- ANAPC1 (anaphase promoting complex subunit 1)
- ANAPC10 (anaphase promoting complex subunit 10)
- ANAPC11 (anaphase promoting complex subunit 11)
- ANAPC2 (anaphase promoting complex subunit 2)
- ANAPC4 (anaphase promoting complex subunit 4)
- ANAPC5 (anaphase promoting complex subunit 5)
- ANAPC7 (anaphase promoting complex subunit 7)
- ATM (ATM serine/threonine kinase)
- ATR (ATR checkpoint kinase)
- BUB1 (BUB1 mitotic checkpoint serine/threonine kinase)
- BUB1B (BUB1 mitotic checkpoint serine/threonine kinase B)
- BUB3 (BUB3 mitotic checkpoint protein)
- CCNA1 (cyclin A1)
- CCNA2 (cyclin A2)
- CCNB1 (cyclin B1)
- CCNB2 (cyclin B2)
- CCNB3 (cyclin B3)
- CCND1 (cyclin D1)
- CCND2 (cyclin D2)
- CCND3 (cyclin D3)
- CCNE1 (cyclin E1)
- CCNE2 (cyclin E2)
- CCNH (cyclin H)
- CDC14A (cell division cycle 14A)
- CDC14B (cell division cycle 14B)
- CDC16 (cell division cycle 16)
- CDC20 (cell division cycle 20)
- CDC23 (cell division cycle 23)
- CDC25A (cell division cycle 25A)
- CDC25B (cell division cycle 25B)
- CDC25C (cell division cycle 25C)
- CDC26 (cell division cycle 26)
- CDC27 (cell division cycle 27)
- CDC6 (cell division cycle 6)
- CDC7 (cell division cycle 7)
- CDK2 (cyclin dependent kinase 2)
- CDK4 (cyclin dependent kinase 4)
- CDK6 (cyclin dependent kinase 6)
- CDK7 (cyclin dependent kinase 7)
- CDKN1A (cyclin dependent kinase inhibitor 1A)
- CDKN1B (cyclin dependent kinase inhibitor 1B)
- CDKN1C (cyclin dependent kinase inhibitor 1C)
- CDKN2A (cyclin dependent kinase inhibitor 2A)
- CDKN2B (cyclin dependent kinase inhibitor 2B)
- CDKN2C (cyclin dependent kinase inhibitor 2C)
- CDKN2D (cyclin dependent kinase inhibitor 2D)
- CHEK1 (checkpoint kinase 1)
- CHEK2 (checkpoint kinase 2)
- CREBBP (CREB binding lysine acetyltransferase)
- CUL1 (cullin 1)
- DBF4 (DBF4-CDC7 kinase regulatory subunit)
- E2F1 (E2F transcription factor 1)
- E2F2 (E2F transcription factor 2)
- E2F3 (E2F transcription factor 3)
- EP300 (EP300 lysine acetyltransferase)
- ESPL1 (extra spindle pole bodies like 1, separase)
- FZR1 (fizzy and cell division cycle 20 related 1)
- GADD45A (growth arrest and DNA damage inducible alpha)
- GADD45B (growth arrest and DNA damage inducible beta)
- GADD45G (growth arrest and DNA damage inducible gamma)
- GSK3B (glycogen synthase kinase 3 beta)
- HDAC1 (histone deacetylase 1)
- HDAC2 (histone deacetylase 2)
- MAD1L1 (mitotic arrest deficient 1 like 1)
- MAD2L1 (mitotic arrest deficient 2 like 1)
- MAD2L2 (mitotic arrest deficient 2 like 2)
- MCM2 (minichromosome maintenance complex component 2)
- MCM3 (minichromosome maintenance complex component 3)
- MCM4 (minichromosome maintenance complex component 4)
- MCM5 (minichromosome maintenance complex component 5)
- MCM6 (minichromosome maintenance complex component 6)
- MCM7 (minichromosome maintenance complex component 7)
- MDM2 (MDM2 proto-oncogene)
- PCNA (proliferating cell nuclear antigen)
- PKMYT1 (protein kinase, membrane associated tyrosine/threonine 1)
- PLK1 (polo like kinase 1)
- PRKDC (protein kinase, DNA-activated, catalytic subunit)
- PTTG1 (PTTG1 regulator of sister chromatid separation, securin)
- PTTG2 (pituitary tumor-transforming 2)
- RB1 (RB transcriptional corepressor 1)
- RBL1 (RB transcriptional corepressor like 1)
- RBL2 (RB transcriptional corepressor like 2)
- RBX1 (ring-box 1)
- SFN (stratifin)
- SKP1 (S-phase kinase associated protein 1)
- SKP2 (S-phase kinase associated protein 2)
- SMAD2 (SMAD family member 2)
- SMAD3 (SMAD family member 3)
- SMAD4 (SMAD family member 4)
- SMC1A (structural maintenance of chromosomes 1A)
- SMC1B (structural maintenance of chromosomes 1B)
- TFDP1 (transcription factor Dp-1)
- TGFB1 (transforming growth factor beta 1)
- TGFB2 (transforming growth factor beta 2)
- TGFB3 (transforming growth factor beta 3)
- TP53 (tumor protein p53)
- WEE1 (WEE1 G2 checkpoint kinase)
- YWHAB (tyrosine 3-monooxygenase/tryptophan 5-monooxygenase activation protein beta)
- YWHAE (tyrosine 3-monooxygenase/tryptophan 5-monooxygenase activation protein epsilon)
- YWHAG (tyrosine 3-monooxygenase/tryptophan 5-monooxygenase activation protein gamma)
- YWHAH (tyrosine 3-monooxygenase/tryptophan 5-monooxygenase activation protein eta)
- YWHAQ (tyrosine 3-monooxygenase/tryptophan 5-monooxygenase activation protein theta)
- YWHAZ (tyrosine 3-monooxygenase/tryptophan 5-monooxygenase activation protein zeta)
